Organism: Mus musculus
Source: MSigDB 2026.2.Mm, GO molecular function

Members (8):
- Aifm2 (apoptosis-inducing factor, mitochondrion-associated 2)
- Cbr1 (carbonyl reductase 1)
- Cbr3 (carbonyl reductase 3)
- Cbr4 (carbonyl reductase 4)
- Nqo1 (NAD(P)H dehydrogenase, quinone 1)
- Rtn4ip1 (reticulon 4 interacting protein 1)
- Vat1 (vesicle amine transport 1)
- Vat1l (vesicle amine transport protein 1 like)

Set: GOMF_NADPH_DEHYDROGENASE_QUINONE_ACTIVITY
NADPH dehydrogenase (quinone) activity
Exact source: GO:0008753
